IFIT1B (Homo sapiens): relations recorded in curated interaction databases

IFIT1B interacts with CRY1 (IntAct) [PMID 23133559]; DHX38 (IntAct/BioGRID) [PMID 28514442]; HERC1 (IntAct/BioGRID) [PMID 28514442, 33961781]; IFIT1 (IntAct/BioGRID) [PMID 21642987]; IFIT3 (IntAct/BioGRID) [PMID 21642987, 32296183]; MAP1A (IntAct/BioGRID) [PMID 28514442, 33961781]; MOCOS (IntAct/BioGRID) [PMID 28514442, 33961781].